microRNA set: GO0008762 udp n acetylmuramate dehydrogenase activity
Species: Rattus norvegicus
Database: miEAA, miRWalk GO mature

microRNAs (1):
- rno-miR-7a-5p
